Gene list: DYRK1A
Organism: Homo sapiens
Source: Harmonizome dataset KEA Substrates of Kinases
Set type: kinase
Association: substrate-kinase associations from low-throughput or high-throughput phosphoproteomics data
Measurement: association by data aggregation
dual-specificity tyrosine-(Y)-phosphorylation regulated kinase 1A. This gene encodes a member of the Dual-specificity tyrosine phosphorylation-regulated kinase (DYRK) family. This member contains a nuclear targeting signal sequence, a protein kinase domain, a leucine zipper motif, and a highly conservative 13-consecutive-histidine repeat. It catalyzes its autophosphorylation on serine/threonine and tyrosine residues. It may play a significant role in a signaling pathway regulating cell proliferation and may be involved in brain development. This gene is a homolog of Drosophila mnb (minibrain) gene and rat Dyrk gene. It is localized in the Down syndrome critical region of chromosome 21, and is considered to be a strong candidate gene for learning defects associated with Down syndrome. Alternative splicing of this gene generates several transcript variants differing from each other either in the 5' UTR or in the 3' coding region. These variants encode at least five different isoforms. [provided by RefSeq, Jul 2008] (NCBI Entrez Gene Database, 1859)
Link: http://www.ncbi.nlm.nih.gov/gene/1859

Genes (19):
AMPH CASP9 CCND1 CCNL2 CRY2 DNM1 DYRK1A EIF2S1 FOXO1 MAPT PSEN1 RCAN1 SF3B1 SFN SIRT1 SNCA SPRY2 TP53 YWHAB
